ENCLOMIPHENE CITRATE
Homo sapiens, Harmonizome dataset DGIdb Drug Targets 2026

Link: https://dgidb.org/results?searchType=drug&searchTerms=ENCLOMIPHENE CITRATE
Set type: drug
Association: protein-drug associations by data aggregation and curation
Measurement: association by data aggregation

Genes (8):
NLRP3, NPSR1, ATXN2, IDH1, KDM4A, GMNN, EHMT2, AR
